GO term: G protein-coupled serotonin receptor binding
Species: Xenopus tropicalis
Database: Gene Ontology annotations
Description: Binding to a metabotropic serotonin receptor.
Identifier: GO:0031821
Synonyms: G-protein coupled serotonin receptor binding; metabotropic 5-hydroxytryptamine receptor binding; metabotropic serotonin receptor binding
Parent terms: is a G protein-coupled receptor binding
Aspect: molecular function
Evidence codes: IBA biological aspect of ancestor

Genes annotated directly (2):
- gnai1 (guanine nucleotide binding protein (G protein), alpha inhibiting activity polypeptide 1): enables, IBA
- gnao1 (G protein subunit alpha o1): enables, IBA
